Set: Top 500 up genes for SARS-CoV-2 infection Day 14 in ferret nasal turbinates from GSE160824
Species: Homo sapiens
Database: Enrichr library COVID-19 Related Gene Sets 2021
Study: GSE160824
Set type: gene sets from coronavirus studies: infection signatures, host interactors and screen hits
Resource: https://maayanlab.cloud/covid19/

Genes (373):
ABHD2, ACBD7, ACSL5, ACVR1B, ACVR2B, ADAM23, ADCY3, ADM2, AHSA1, AK1, AK7, AKR1E2, ALKBH5, AMACR, AMER2, AMIGO1, ANK2, ANKRD66, ANXA5, AP3D1, APBA1, APBA2, AQP2, AQP3, ARF6,
ARID3A, ARL3, ATCAY, ATP10D, ATP1B1, ATP6V0B, ATP6V1B1, B3GAT1, B4GALNT3, BAG3, BBS4, BCAN, BICD2, BRINP2, C2CD2L, CACNA1B, CADM3, CALM1, CBX4, CCDC137, CCDC17, CCDC170, CCDC40, CCNA1, CD59,
CDC50B, CDH7, CDHR1, CDHR3, CDHR4, CDRT4, CEBPG, CELF3, CELF4, CEP126, CFAP210, CFAP57, CGN, CHD4, CHST6, CIMAP1A, CIMIP4, CKAP5, CKB, CLIC5, CLIC6, CLSTN2, CLTA, CNGB1, CNNM4,
COCH, COLQ, COPG2, COQ2, CPEB1, CRMP1, CYFIP2, DCTN1, DCX, DEDD2, DGKI, DGKK, DHRS13, DISP2, DMBX1, DMRT3, DMRTA1, DNAAF1, DNAH9, DNAI1, DNAI2, DNAJA1, DNAJA4, DNAJC28, DPF3,
DRC5, DRC7, DSP, DYNLL1, DYNLL2, EAF1, EBF3, EFR3B, ELAVL3, ELL3, ENC1, ENDOD1, ENTPD5, EPN3, ERCC4, ERMP1, FAM110C, FAM162B, FAM219B, FBXL16, FBXO10, FBXO16, FKBP4, FLRT1, FOXJ1,
FOXN4, FOXO6, FSD1, GABBR2, GANAB, GANC, GCNT1, GCNT4, GCNT7, GDF11, GGA2, GLS2, GNAL, GOLM1, GPRIN1, GRAMD4, GRIK4, GTF3C5, HCN1, HDAC11, HDLBP, HIPK2, HNRNPAB, HOMER2, HOPX,
HPD, HS6ST3, HSD17B13, HSP90B1, HSPA5, HSPA8, HSPH1, HYOU1, IMPDH1, INSM1, IRF4, JPH3, KANK4, KBTBD8, KCNA2, KCNC4, KCNE2, KCNJ1, KCNJ2, KCNK12, KIAA0513, KIF24, KIF3C, KIF5A, KIF5C,
KIF9, KLHL36, KNDC1, KPNA6, KRABD2, L1CAM, LCK, LDHB, LINGO1, LINGO2, LPCAT4, LRGUK, LRRC20, LRRC23, LRRC59, LRRC74B, LRRN1, LSM14B, MAGI1, MAN2A2, MANEAL, MAP3K9, MAP6, MAP7, MAP7D2,
MAST1, MBNL3, MGST2, MKKS, MLEC, MOAP1, MOB3A, MPV17L, MTMR4, MTMR7, MUC2, MXI1, MYH14, MYT1, MYT1L, NACAD, NARF, NCAM1, NCAN, NEIL2, NEK2, NEU1, NF2, NKIRAS1, NOL4L,
NOL9, NPTX2, NR2E1, NUDC, NUP210, NUP50, ODF2, OTOA, OTUD3, PACSIN1, PAK3, PANK2, PAQR8, PARD6B, PCDH19, PCLO, PDE1C, PDE6D, PDPK1, PEX26, PFKP, PIK3C2B, PIM2, PITRM1, PKNOX1,
PMM2, PNMA1, PPP2R2C, PRKX, PRR15L, PSEN2, PSME3, PTCHD1, PTPDC1, PTPN3, QSOX2, RAB6B, RABL2B, RAG1, RANGAP1, RD3, REEP1, RGMB, RGS9, RGS9BP, RHOBTB2, RIC3, RIIAD1, RNFT2, RP2,
RTN4RL1, RTP1, S100A5, SAFB, SARAF, SCAMP2, SCG3, SCN3A, SCN3B, SCNN1A, SEC14L2, SEC14L5, SFT2D2, SGTB, SH3GL2, SHROOM2, SIX1, SLC1A1, SLC1A2, SLC1A4, SLC24A2, SLC27A2, SLC67A2, SMIM11, SMYD1,
SNAP29, SNCA, SORL1, SORT1, SOWAHA, SOX2, SOX9, SPATA6L, ST6GAL1, ST8SIA1, STIP1, STK33, STMND1, STXBP5L, SUGP2, SUSD5, SV2C, SYNGAP1, SYNPR, SYP, SYT11, SYT7, TBATA, TCHP, TDRKH,
TENM4, TERF2IP, TEX2, THAP2, TIGD4, TIPE1, TMC7, TMEM170A, TMEM178B, TMEM200C, TMEM216, TMEM218, TMEM74B, TMOD1, TMOD2, TMTC4, TP53INP2, TRAPPC4, TRIM44, TRIM66, TSHR, TTC21A, TTLL6, TUSC2, UBE3C,
UCHL1, UHMK1, UHRF1, ULK2, UNC119B, UNC13A, UQCC5, VIL1, VSNL1, VWA3A, WDR31, WIPF3, WNT16, WWC1, YWHAG, ZBED4, ZBTB40, ZC2HC1C, ZFYVE19, ZMYND10, ZMYND12, ZNF217, ZSWIM5
